GO term: regulation of Rho protein signal transduction
Species: Bos taurus
Database: Gene Ontology annotations
Description: Any process that modulates the frequency, rate or extent of Rho protein signal transduction.
Identifier: GO:0035023
Parent terms: is a regulation of small GTPase mediated signal transduction
Regulates: regulates Rho protein signal transduction
Child terms with annotated genes: regulation of Cdc42 protein signal transduction (6); negative regulation of Rho protein signal transduction (14); positive regulation of Rho protein signal transduction (19)
Aspect: biological process
Evidence codes: IBA biological aspect of ancestor; IEA electronic annotation; ISS sequence or structural similarity

Genes annotated directly (3):
- KANK2 (KN motif and ankyrin repeat domains 2): involved in, ISS; IEA
- ARHGDIB (Rho GDP dissociation inhibitor beta): involved in, ISS
- PKP4 (plakophilin 4): involved in, ISS; IEA

Genes annotated directly: involved in, IEA (8):
A0A3Q1NGJ3, ARHGAP20, CDC42SE1, CDC42SE2, EPS8L2, KANK1, MYO9B, TAGAP

Genes annotated directly: involved in, IBA (11):
DOCK11, STARD8, ARHGEF18, EPS8L3, DLC1, STARD13, DOCK10, DOCK6, ABR, DOCK8, BCR

Further genes annotated to more specific terms (36):
CCDC125, APOE, ARHGEF16, ABCA1, FXR1, KCTD13, GPR55, SCAI, RASIP1, ARHGEF10, INS, MYOC, F2RL1, SEMA4D, APOA1, BCL6, CHORDC1, ARHGEF3, ITSN2, ADGRG1, PLXNB1, ABRA, RIPOR2, NRP1, COL3A1,
ABL1, TNFAIP1, F2R, GPR4, LPAR1, ARHGAP30, ARHGEF15, CUL3, F11R, ERBB2, FLCN
